# pteridine-containing compound metabolic process

Organism: Canis lupus familiaris
Source: Gene Ontology annotations
Aspect: biological process
Evidence codes: IEA electronic annotation

The chemical reactions and pathways involving any compound containing pteridine (pyrazino(2,3-dipyrimidine)), e.g. pteroic acid, xanthopterin and folic acid.

Genes annotated directly (3):
- QDPR (quinoid dihydropteridine reductase): involved in, IEA
- MTR (5-methyltetrahydrofolate-homocysteine methyltransferase): involved in, IEA
- GCH1 (GTP cyclohydrolase 1): involved in, IEA

Further genes annotated to more specific terms (25):
A0A8I3RQM2, GGH, SLC46A1, A0A8I3S643, A0A8I3NWY7, SHMT1, MTHFD1L, MTHFS, ALDH1L2, A0A8I3MZN5, FPGS, MTHFR, PCBD1, MTHFD2L, MTHFD1, A0A8I3SBH2, DHFR, ALDH1L1, MTHFD2, PCBD2, SPR, A0A5F4C1E3, LOC609612, SHMT2, MTRR

Identifier: GO:0042558
Synonyms: pteridine and derivative metabolic process; pteridine and derivative metabolism; pteridine-containing compound metabolism
Parent terms: is a metabolic process
Child terms with annotated genes: folic acid-containing compound metabolic process (24); pteridine-containing compound biosynthetic process (24); pteridine-containing compound catabolic process (3); tetrahydrobiopterin metabolic process (5)
